Organism: Homo sapiens
Source: Harmonizome dataset Pathway Commons Protein-Protein Interactions
Set type: interacting protein
Association: protein-protein associations from low-throughput or high-throughput protein-protein interaction data
Measurement: association by data aggregation

Genes (3):
DAO DNM2 FGD1

Gene set: AOC1
amine oxidase, copper containing 1. This gene encodes a metal-binding membrane glycoprotein that oxidatively deaminates putrescine, histamine, and related compounds. The encoded protein is inhibited by amiloride, a diuretic that acts by closing epithelial sodium ion channels. Alternatively spliced transcript variants encoding multiple isoforms have been observed for this gene. [provided by RefSeq, Jan 2013] (NCBI Entrez Gene Database, 26)
Link: http://www.ncbi.nlm.nih.gov/gene/26
